Compound: GW441806A
Species: Homo sapiens
Database: DSigDB
Evidence: kinase inhibitor profiling, GSK panel

Targets (4):
- SIK1 (salt inducible kinase 1): 5.26% of control activity at 1uM
- ABL1 (ABL proto-oncogene 1, non-receptor tyrosine kinase): 13.86% of control activity at 1uM
- PTK6 (protein tyrosine kinase 6): 13.72% of control activity at 1uM
- EPHA4 (EPH receptor A4): 12.38% of control activity at 1uM
